Organism: Bos taurus
Source: Gene Ontology annotations
Aspect: molecular function
Evidence codes: IEA electronic annotation

Genes annotated directly (1):
- IL20 (interleukin 20): enables, IEA

GO term: interleukin-22 receptor binding
Binding to an interleukin-22 receptor.
Identifier: GO:0045518
Parent terms: is a cytokine receptor binding
